MP_ABNORMAL_MYELOID_DENDRITIC_CELL_NUMBER
Mus musculus, MSigDB 2026.2.Mm, Mammalian Phenotype Ontology

anomaly in the number of phagocytic cells of the myeloid lineage that capture antigens in the periphery and then migrate to the lymphoid organs and secrete cytokines to initiate immune responses

Exact source: MP:0008120

Members (22):
- Runx3 (runt related transcription factor 3)
- Csf1r (colony stimulating factor 1 receptor)
- Cd207 (CD207 antigen)
- Csf1 (colony stimulating factor 1 (macrophage))
- Itgb6 (integrin beta 6)
- Tnfsf11 (tumor necrosis factor (ligand) superfamily, member 11)
- Tgfb1 (transforming growth factor, beta 1)
- Sppl2a (signal peptide peptidase like 2A)
- Il2rg (interleukin 2 receptor, gamma chain)
- Jak3 (Janus kinase 3)
- Batf3 (basic leucine zipper transcription factor, ATF-like 3)
- Ftx (Ftx transcript, Xist regulator, non-protein coding)
- Flt3l (FMS-like tyrosine kinase 3 ligand)
- Mgl2 (macrophage galactose N-acetyl-galactosamine specific lectin 2)
- Hbs1l (Hbs1-like (S. cerevisiae))
- Gpr183 (G protein-coupled receptor 183)
- Stk4 (serine/threonine kinase 4)
- Il10 (interleukin 10)
- Il34 (interleukin 34)
- Nfkb1 (nuclear factor of kappa light polypeptide gene enhancer in B cells 1, p105)
- Nfkb2 (nuclear factor of kappa light polypeptide gene enhancer in B cells 2, p49/p100)
- Mfap2 (microfibrillar-associated protein 2)
